# Gestational Trophoblastic Disease

Organism: Homo sapiens
Source: Harmonizome dataset DisGeNET Gene-Disease Associations
Set type: disease
Association: gene-disease associations curated from genetic association studies
Measurement: genetic association by data aggregation from genome-wide association and other genetic association studies

Genes (68):
- SRY (sex determining region Y)
- ACOT7 (acyl-CoA thioesterase 7)
- CEACAM1 (CEA cell adhesion molecule 1)
- ERBB3 (erb-b2 receptor tyrosine kinase 3)
- RASSF1 (Ras association domain family member 1)
- PIK3CD (phosphatidylinositol-4,5-bisphosphate 3-kinase catalytic subunit delta)
- SERPINA3 (serpin family A member 3)
- ITGB1 (integrin subunit beta 1)
- CDKN1C (cyclin dependent kinase inhibitor 1C)
- FOSL1 (FOS like 1, AP-1 transcription factor subunit)
- ERVW-1 (endogenous retrovirus group W member 1, envelope)
- AKIRIN2 (akirin 2)
- CD44 (CD44 molecule (IN blood group))
- PSG6 (pregnancy specific beta-1-glycoprotein 6)
- DAB2 (DAB adaptor protein 2)
- FOSL2 (FOS like 2, AP-1 transcription factor subunit)
- EIF3A (eukaryotic translation initiation factor 3 subunit A)
- BCL2 (BCL2 apoptosis regulator)
- KIF7 (kinesin family member 7)
- ACTG1 (actin gamma 1)
- PTK2B (protein tyrosine kinase 2 beta)
- POU5F1 (POU class 5 homeobox 1)
- VCAN (versican)
- PAK4 (p21 (RAC1) activated kinase 4)
- PIK3CB (phosphatidylinositol-4,5-bisphosphate 3-kinase catalytic subunit beta)
- DNMT3B (DNA methyltransferase 3 beta)
- PPP1R13B (protein phosphatase 1 regulatory subunit 13B)
- PTEN (phosphatase and tensin homolog)
- PIK3CA (phosphatidylinositol-4,5-bisphosphate 3-kinase catalytic subunit alpha)
- MCL1 (MCL1 apoptosis regulator, BCL2 family member)
- TP53BP2 (tumor protein p53 binding protein 2)
- PPARG (peroxisome proliferator activated receptor gamma)
- AKT1 (AKT serine/threonine kinase 1)
- MLH1 (mutL homolog 1)
- POTEM (POTE ankyrin domain family member M)
- ERV3-1 (endogenous retrovirus group 3 member 1, envelope)
- CIB2 (calcium and integrin binding family member 2)
- ACTBL2 (actin beta like 2)
- STAT3 (signal transducer and activator of transcription 3)
- BCHE (butyrylcholinesterase)
- SOX2 (SRY-box transcription factor 2)
- HMMR (hyaluronan mediated motility receptor)
- AKT2 (AKT serine/threonine kinase 2)
- CDH11 (cadherin 11)
- SPP1 (secreted phosphoprotein 1)
- MRC1 (mannose receptor C-type 1)
- SAT1 (spermidine/spermine N1-acetyltransferase 1)
- PAK2 (p21 (RAC1) activated kinase 2)
- TP53 (tumor protein p53)
- IGF2 (insulin like growth factor 2)
- ERBB4 (erb-b2 receptor tyrosine kinase 4)
- NANOG (Nanog homeobox)
- PAK1 (p21 (RAC1) activated kinase 1)
- MSH2 (mutS homolog 2)
- CD274 (CD274 molecule)
- RFC2 (replication factor C subunit 2)
- ZBTB7A (zinc finger and BTB domain containing 7A)
- EGFR (epidermal growth factor receptor)
- BRCA1 (BRCA1 DNA repair associated)
- ACTG2 (actin gamma 2, smooth muscle)
- TNF (tumor necrosis factor)
- PIK3CG (phosphatidylinositol-4,5-bisphosphate 3-kinase catalytic subunit gamma)
- FHL5 (four and a half LIM domains 5)
- HTRA1 (HtrA serine peptidase 1)
- PPP1R13L (protein phosphatase 1 regulatory subunit 13 like)
- NLRP7 (NLR family pyrin domain containing 7)
- ACR (acrosin)
- DOC2A (double C2 domain alpha)

Link: https://www.disgenet.org/browser/0/1/0/C2931618
